# CTBS

Organism: Homo sapiens
Source: miEAA, miRTarBase mature

microRNAs (12):
hsa-miR-4660, hsa-miR-6514-3p, hsa-miR-6811-3p, hsa-miR-6847-3p, hsa-miR-1301-3p, hsa-miR-5047, hsa-miR-6876-5p, hsa-miR-651-5p, hsa-miR-4476, hsa-miR-7977, hsa-miR-214-5p, hsa-miR-4267
